TBA (M26.2)
Homo sapiens, Blood transcription modules (Li and others, 2014)

Genes (14):
A1CF, CCL14-CCL15 /// CCL15, CLDN2, CLRN3, DDC, FOXA3, HNF4A, HNF4G, LGALS4, LRRC19, RNF128, TRIM15, USH1C, VIL1
